GO term: positive regulation of fibroblast growth factor production
Species: Homo sapiens
Database: Gene Ontology annotations
Description: Any process that increases the rate, frequency or extent of the appearance of a fibroblast growth factor due to biosynthesis or secretion following a cellular stimulus, resulting in an increase in its intracellular or extracellular levels.
Identifier: GO:0090271
Parent terms: is a positive regulation of cytokine production; is a regulation of fibroblast growth factor production
Regulates: positively regulates fibroblast growth factor production
Aspect: biological process
Evidence codes: IDA direct assay; ISS sequence or structural similarity

Genes annotated directly (3):
- AIF1 (allograft inflammatory factor 1): involved in, IDA (has input FGF2) PMID:19745784
- PTGS2 (prostaglandin-endoperoxide synthase 2): involved in, ISS PMID:9630216
- ROCK2 (Rho associated coiled-coil containing protein kinase 2): involved in, ISS (occurs in fibroblast of cardiac tissue; part of response to transforming growth factor beta)
